Gene set: calycopterin
Species: Homo sapiens
Database: Harmonizome dataset CTD Gene-Chemical Interactions
Link: http://ctdbase.org/detail.go?type=chem&acc=C533734
Set type: chemical
Association: gene-chemical associations by manual literature curation
Measurement: association by literature curation

Genes (11):
- TNF (tumor necrosis factor)
- PTGS2 (prostaglandin-endoperoxide synthase 2)
- CASP3 (caspase 3)
- CAT (catalase)
- MAPK3 (mitogen-activated protein kinase 3)
- BCL2 (BCL2 apoptosis regulator)
- RELA (RELA proto-oncogene, NF-kB subunit)
- BAX (BCL2 associated X, apoptosis regulator)
- PARP1 (poly(ADP-ribose) polymerase 1)
- CASP12 (caspase 12 (gene/pseudogene))
- MAPK1 (mitogen-activated protein kinase 1)
